Gene list: BL2920 (SPHK1)
Species: Homo sapiens
Database: Harmonizome dataset NURSA Protein Complexes
Set type: protein complex
Association: protein-protein complex associations by identification of protein in complex recovered using IP-MS
Measurement: protein complex by immuno-precipitation followed by mass spectrometry

Genes (234):
RPL14, WDR18, CDC5L, NOP2, RPS8, MAEA, MKI67, IQGAP1, ACTL6A, CCT6A, TUBB4B, DDX21, UBC, MAD1L1, POLR1F, RAB5C, TBR1, MYH11, LGALS3, URB1, TOP1, ISX, SPHK1, RBM15, SFPQ,
UBQLN4, TUBA4A, QARS, NUMA1, FBL, PCBP1, RPL13, NPM1, SMARCA5, MYH9, KPNA2, LIMCH1, TCOF1, ARF4, RPL11, TRIM39, RPS3, DCD, CLIP4, HSPA1A, WTAP, MATR3, GCN1, POLDIP3, GCC2,
PRKAR2A, ASPM, SPTBN1, POLR1D, WDR36, VWF, SLTM, RPS4X, POLR2E, PCMTD1, CCT2, TUBA3E, NUDT21, DIDO1, CUL5, ERH, RPL24, IPO5, POLR2H, EEF1G, EIF4A1, LMNA, NOP10, RBM27, CPD,
EEF1A1, URB2, PTBP1, RFC1, GTF2H2C, ARCN1, SYNCRIP, ST13, DDX3X, HSPB1, WDR26, C4A, NOP56, FASN, RPLP0, DDX39A, HHIPL1, PBRM1, DDX5, POLR1G, CLTC, ACTG2, RPS3A, EEF1B2, NMNAT1,
NHP2, PHGDH, HSPA9, HSPA1B, GTF2I, RUVBL2, LDHA, RMND5A, GID8, RPL12, C12orf43, ARHGEF2, ILF2, GTF2H4, CNN2, MIDEAS, RPS18, HSP90AB1, CCT7, RANBP9, CLTCL1, ESCO2, SPATA31G1, CCT4, RPS14,
AHNAK, FLNC, RFC3, PCBP2, GAR1, PPP1CB, HSPA4, DHX9, TUBB2A, FHL3, POLR1A, HNRNPM, TUBB, MYL12B, ACTG1, IARS1, POLR1C, FHL2, CHAMP1, PCMTD2, NAT10, RAB5B, RPL13A, U2AF1, THOC6,
SF3B1, TUBA1C, ACTN4, RFC2, H1-6, KARS1, ARMC8, FEN1, POLR1B, TAF6, DLST, RPS23, BABAM1, SRP9, MYH10, OGDH, RRP1B, MYL6, TUBB3, RPL7A, RFC4, HSPA6, TOP2A, HUWE1, SNU13,
RANBP10, LARS1, HNRNPK, TPR, MKLN1, EPRS1, MYO1C, KPNA1, TRIM21, PIH1D2, EXOSC10, NUCLEOLIN, KPNB1, FLNA, NONO, MTRES1, RPL22, MAP3K15, ELAVL1, TXNRD1, CCT3, DDX18, UBA52, HSPA2, NOLC1,
PCMT1, ACTB, HSPD1, HNRNPU, HSP90AA1, HSPA1L, RBBP4, PRPF19, RARS1, SPTAN1, RPLP2, YPEL5, FLG2, TCP1, CCAR2, RUVBL1, TUBB6, RPS16, UBQLN1, TRIP12, DSP, HSD17B4, DKC1, TMPO, HSPA5,
RBM28, POLR1E, FLNB, HSPA8, TPM3, GAPDH, DDX17, RPS12, MDC1
